Acinetobacter nosocomialis: curated Gene Ontology annotations
Source: UniProt-GOA
Evidence codes: ISS sequence or structural similarity

N-acyl homoserine lactone synthase activity (molecular function, GO:0061579)
- anoI (Acyl-homoserine-lactone synthase): enables, ISS
